Life stage: 479 min post first-cleavage Ce
Species: Caenorhabditis elegans
Database: WormBase development annotations
Description: The time period encompassing the 479th minute post first cleavage at 20 Centigrade with respect to Sulston's lineage tree.
Identifier: WBls:0000590
Parent terms: is a occurrent; is a C. elegans life stage occurring during 2-fold embryo; part of 2-fold embryo Ce

Genes expressed at this stage: WBPaper00040986 (56):
- alr-1 (Homeobox ARX homolog alr-1)
- ama-1 (DNA-directed RNA polymerase II subunit RPB1)
- attf-4 (AT hook-containing protein attf-4)
- C25D7.10 (TPT domain-containing protein)
- C50F7.5 (Basic proline-rich protein)
- cdc-5L (Cell division cycle 5-like protein)
- ceh-16 (Homeobox protein engrailed-like ceh-16)
- ceh-21 (Homeobox protein ceh-21)
- ceh-41 (Homeobox domain-containing protein)
- ceh-43 (Homeobox domain-containing protein;Homeobox protein ceh-43)
- ceh-6 (Homeobox protein ceh-6)
- cep-1 (Transcription factor cep-1)
- cnd-1 (Neurogenic differentiation factor 1)
- dhhc-10 (Palmitoyltransferase)
- die-1 (C2H2-type domain-containing protein)
- dsl-1 (Delta-like protein dsl-1)
- egl-27 (Egg-laying defective protein 27;GATA-type domain-containing protein)
- egl-5 (Homeobox protein egl-5)
- elt-1 (GATA-type domain-containing protein;Transcription factor elt-1)
- elt-6 (Transcription factor elt-6)
- eor-1 (C2H2-type domain-containing protein;Zinc finger protein)
- F21D5.9 (C2H2-type domain-containing protein)
- fkh-4 (Forkhead box protein fkh-4)
- gadr-1 (pseudo)
- ges-1 (Gut esterase 1)
- glp-1 (glp-1/Notch intracellular domain)
- lin-26 (Transcription factor lin-26)
- lin-39 (Homeobox protein lin-39)
- lsy-27 (Zinc finger protein lsy-27)
- mab-5 (Homeobox protein mab-5)
- madf-10 (MADF domain-containing protein)
- mnm-2 (Zinc finger protein mnm-2)
- moe-3 (CCCH-type zinc finger protein moe-3)
- myrf-2 (Myelin regulatory factor homolog 2, N-terminal)
- nfyb-1 (Nuclear transcription factor Y subunit nfyb-1)
- nhr-171 (Nuclear receptor domain-containing protein)
- nhr-23 (Nuclear hormone receptor family member nhr-23)
- nhr-25 (Nuclear hormone receptor family member nhr-25)
- nhr-49 (NR LBD domain-containing protein;Nuclear hormone receptor family member nhr-49)
- nhr-68 (NR LBD domain-containing protein;Nuclear hormone receptor family member nhr-68)
- nhr-69 (Nuclear hormone receptor family member nhr-69)
- pal-1 (Homeobox protein pal-1)
- pgp-3 (Multidrug resistance protein pgp-3)
- pha-4 (Defective pharyngeal development protein 4)
- R144.3 (C2H2-type domain-containing protein)
- rad-54.L2 (Helicase ARIP4;Helicase ATP-binding domain-containing protein)
- rbm-26 (C3H1-type domain-containing protein;RRM domain-containing protein)
- saeg-2 (Suppressor of activated egl-4 protein 2)
- sdz-28 (BTB domain-containing protein)
- sup-37 (C2H2-type domain-containing protein)
- swsn-7 (ARID domain-containing protein;SWI/SNF chromatin remodeling complex subunit swsn-7)
- tbx-8 (T-box transcription factor tbx-8)
- tps-2 (Alpha,alpha-trehalose-phosphate synthase;Trehalose-6-phosphate phosphatase C-terminal domain-containing protein)
- ttx-3 (LIM/homeobox protein ttx-3)
- unc-130 (Forkhead box protein unc-130)
- zip-8 (bZIP transcription factor 8)
